Phenotype: lethal - all die before end of prepupal stage
Species: Drosophila melanogaster
Database: FlyBase phenotype annotations (phenotypic class, or the anatomical structure affected)
Description: A phenotype of a population that is the death of all animals in that population at some stage or stages before the end of the prepupal stage.
Identifier: FBcv:0002026
Parent terms: is a lethal - all die before end of pupal stage
Child terms with annotated genes: lethal - all die before end of larval stage (2211); lethal - all die during prepupal stage (1)
Aspect: phenotypic class
Further genes annotated only to more specific terms: 2191

Genes whose perturbation gives this phenotype (38):
- ash1 (absent, small, or homeotic discs 1): ash1<29> (recessive) PMID:8725238
- Bap170 (Brahma associated protein 170kD): Bap170<hfl1> (recessive) PMID:20551433; Bap170<Δ135> (recessive) PMID:20551433
- br (broad): br<5> PMID:16204218; br<G0401>; br<2Bc-1> PMID:16204218; 20 more
- Brms1 (BRMS1 transcriptional repressor): Brms1<086-2> (recessive) PMID:23707898; Brms1<074-4> (recessive) PMID:23707898; Brms1<050-2> (recessive) PMID:23707898; 1 more
- Cdc7 (Cdc7 kinase): Cdc7<G0149>
- Cks85A (Cyclin-dependent kinase subunit 85A): Cks85A<ex15> PMID:16033797
- dor (deep orange): dor<22> PMID:1898764
- EcR (Ecdysone receptor): EcR<RNAi.hs.PL> (heat sensitive) PMID:12812783
- ftz-f1 (ftz transcription factor 1): ftz-f1<RNAi.hs.cCa> PMID:10985382
- Gcn5 (Gcn5 acetyltransferase): Gcn5<E333st> (recessive) PMID:16135811
- glo (glorund): glo<S011046> (recessive) PMID:9409831; glo<S011046> (recessive)
- Hr4 (Hormone receptor 4): Hr4<1> PMID:15935763; Hr4<1> PMID:21980261
- ida (imaginal discs arrested): ida<Δ107> (recessive) PMID:11870214; ida<D14> (recessive) PMID:11870214; ida<B4> (recessive) PMID:11870214
- jub (Ajuba LIM protein): jub<E1> PMID:21402878
- l(1)G0469 (lethal (1) G0469): l(1)G0469<G0469>
- l(3)77ABj (lethal (3) 77ABj): l(3)77ABj<H3> (recessive) PMID:10581285
- l(3)S005310: l(3)S005310<S005310> (recessive) PMID:9409831
- l(3)S018405 (lethal (3) S018405): l(3)S018405<S018405> (recessive) PMID:9409831
- l(3)S073002a (lethal (3) S073002a): l(3)S073002a<S115214> (recessive) PMID:9409831
- l(3)S084512b: l(3)S084512b<S084512b> (recessive) PMID:9409831
- l(3)S097907a (lethal (3) S097907a): l(3)S097907a<S122709a> (recessive) PMID:9409831
- LamC (Lamin C): LamC<ΔN.hs> (heat sensitive) PMID:15965247
- lmgA (lemming A): lmgA<EY11317> PMID:22417125
- nej (nejire): nej<G0470>
- pita (pita): pita<2> (recessive) PMID:14704173
- pnut (peanut): pnut<1>
- Psn (Presenilin): Psn<L235P.PEPC.L> PMID:16713961; Psn<P436Q.PEPC.L> PMID:16713961; Psn<C4> (recessive) PMID:10581285; 4 more
- rnh1 (ribonuclease H1): rnh1<unspecified> (recessive) PMID:11523794; rnh1<1> (recessive) PMID:11523794
- sti (sticky): sti<4> PMID:15240570; sti<1> PMID:15240570
- Taf9 (TBP-associated factor 9): Taf9<17> PMID:28273089; Taf9<20> PMID:28273089
- Top3alpha (Topoisomerase 3alpha): Top3α<6> (recessive) PMID:20308575; Top3α<54> (recessive) PMID:20308575
- Trpm (Transient receptor potential cation channel, subfamily M): Trpm<28> (recessive); Trpm<EY01618> (recessive); Trpm<21> (recessive)
- tws (twins): tws<S119908> (recessive) PMID:9409831; tws<S048013> (recessive) PMID:9409831; tws<S025913> (recessive) PMID:9409831
- tyn (trynity): tyn<2> (recessive) PMID:30576352; tyn<1> (recessive) PMID:30576352
- Ubqn (Ubiquilin): Ubqn<1> PMID:30804504; Ubqn<ΔCDS> (male) PMID:30804504
- Utx (Utx histone demethylase): Utx<Δ> (germline clone, rescuable maternal effect) PMID:23900545
- vn (vein): vn<D4> (recessive) PMID:8806825; vn<L6> (recessive) PMID:8806825; vn<ddd-3> (recessive) PMID:8806825
- Vps25 (Vacuolar protein sorting 25): Vps25<A3> (somatic clone) PMID:16256743
